CAKUT
Homo sapiens, Harmonizome dataset DISEASES Text-mining Gene-Disease Association Evidence Scores 2025

Set type: disease
Association: gene-disease associations from automated text-mining of biomedical literature
Measurement: association by text-mining

Genes (335):
PAX2, EYA1, SIX2, ROBO2, DSTYK, SALL1, GREB1L, HNF1B, FRAS1, FREM2, UMOD, PKHD1, TBX18, ESPN, GDNF, LHX1, ITGA8, SIX5, SIX1, WNT9B, UPK3A, BMP4, CHD1L, NPHP1, GFRA1,
SLIT2, WNT4, RET, FREM1, SLIT3, COL4A3, NPHS1, WT1, COL4A5, WNT11, HOXB7, NPHS2, COL4A4, TBX6, AGTR2, FOXC1, KIF12, REN, PBX1, EMX2, APOL1, FOXD1, ACE, TNXB, GEN1,
SRGAP1, NPHP3, ZMYM2, COQ8B, CITED1, NPNT, BMP7, GATA3, INVS, AGTR1, CST3, FXYD2, GREM1, TTC21B, PAX8, CDC5L, SOX17, HPSE2, LMX1B, NEK8, ALB, HOXD11, UPK2, SPRY1, DNAJB11,
AQP2, INF2, CLCN5, NPHP4, AGT, UPK1B, ETV5, SLC12A1, SLC12A3, NRIP1, ZNF157, PTH, HAVCR1, NEK9, AIFM3, JAG1, PRKD1, BNC2, PKD1, WNT7B, TBC1D1, HOXA11, CUBN, BBS2, SMAD9,
CTNS, IQCB1, MUC1, OCRL, DZIP1L, LRP2, GLI3, CRKL, WNT5A, FGF20, TLX1, TMEM67, LCN2, NOTCH2, TSHZ3, SEC61A1, TRPC6, PLCE1, SLC3A1, PODXL, SLC7A9, FAM186B, BICC1, FGFR2, EPO,
EFCAB12, SMARCAL1, FGF8, AMBP, IFT140, SHH, FGF23, COL4A1, FOXC2, ENTR1, FGF9, ZBTB24, DGKE, FAT4, CCDC170, COQ6, PCBD1, VWA2, SOX11, BBS9, FGF10, C17orf78, ETV4, FGF7, AGXT,
ACTN4, GANAB, SHROOM3, MYH7B, B2M, TGFB1, TRAP1, ATP6AP2, BCLAF3, FOXF1, KIF26B, ANKS6, FMO5, CLCNKB, CTNNB1, DVL1, ANOS1, ALDH1A2, CEP290, LIFR, E4F1, HOXA13, GPHRA, BBS1, BBS4,
CHD7, GLIS2, BBS10, KCNJ1, SYNPO, DYNC2H1, PKD2, WDPCP, ZIC3, PHC3, POU3F3, IFT20, EDA2R, MTOR, GDF11, RBM48, SLC15A5, CLDN16, FRS2, FOXP1, SCRIB, ANKRD6, TTLL11, KCTD13, TFAP2A,
WDR19, PCDH9, ROBO1, EGF, FGF3, SDCCAG8, ITGA3, GDF6, VANGL2, DICER1, MAMLD1, PBX2, VSTM4, TBX1, FGF5, MKS1, FGF22, FGF16, FGF6, UPK1A, KIF19, FGF17, SIX4, FGF18, ZMYM3,
IFT52, CHRM3, COQ2, BMPR1A, CRP, TSSK4, FGF4, FAM168B, SOX9, NUP107, SALL4, CD2AP, MAZ, CACNA1E, HNF1A, CC2D2A, DTWD2, MAFB, TBC1D3H, DACH1, PTPRU, TRIM8, OARD1, GSC, TBC1D31,
PTPRO, B9D1, MRM1, IRX3, CRB1, CDH16, DNAH8, ACTA2, CHRNA3, SNAP29, DLG1, ACTG2, NBPF11, ZNHIT3, GAREM1, DDX52, TMEM11, SYNRG, FGFR1, FOXD2, ENDOD1, PLPPR5, ARSF, ISL1, MYO1E,
ALG5, OSR1, LRIG2, HSD11B2, AGXT2, KIRREL1, DCHS1, ATP6V1B1, CDC42, TXNL4A, RPGRIP1L, SLC35B1, CDH17, MAF, GPHRB, IGFLR1, CELSR1, MYOCD, DUT-AS1, FZD8, DACT1, TRAF7, CDH6, RELN, FGFRL1,
INSL3, OR2A2, PTCH1, PROKR2, OFD1, FOXI1, PAX6, CDH1, TFF3, KMT2D, FABP1, IRX1, ACACA, AATF, MYH9, CRLF1, ASPH, ASH2L, TMED9, TBX20, SMARCA2, AVPR2, CASR, TTLL12, LAMC1,
CFH, ARHGEF19, SH2B1, CELSR3, GGNBP2, RCOR1, WFS1, KCNJ16, SNX20, P4HTM
